MAPK3
Homo sapiens, miEAA, NPInter mature

microRNAs (4):
- hsa-miR-1321
- hsa-miR-320b
- hsa-miR-4270
- hsa-miR-483-3p
